# trehalase activity

Organism: Pseudomonas aeruginosa PAO1
Source: Gene Ontology annotations
Aspect: molecular function
Evidence codes: IEA electronic annotation; IMP mutant phenotype

Catalysis of the hydrolysis of trehalose or a trehalose derivative.

Genes annotated directly (1):
- treA (trehalase): enables, IMP PMID:2820965; IEA

Identifier: GO:0015927
Parent terms: is a hydrolase activity, hydrolyzing O-glycosyl compounds
Child terms with annotated genes: alpha,alpha-trehalase activity (1)
